# intracellular vesicle

Organism: Mus musculus
Source: miEAA, miRPathDB GO Cellular component mature

microRNAs (4):
- mmu-miR-3964
- mmu-miR-3093-3p
- mmu-miR-615-5p
- mmu-miR-27a-5p
